# tuberculum sellae meningioma

Organism: Homo sapiens
Source: Harmonizome dataset DISEASES Text-mining Gene-Disease Association Evidence Scores
Set type: disease
Association: gene-disease associations from automated text-mining of biomedical literature
Measurement: association by text-mining

Genes (8):
RBFOX3, MAP2, POMC, TTR, SYP, PRL, PGR, F8
